Organism: Homo sapiens
Source: miEAA, miRPathDB GO Biological process mature

microRNAs (23):
- hsa-miR-31-5p
- hsa-miR-224-5p
- hsa-miR-200c-3p
- hsa-miR-146a-5p
- hsa-miR-378a-3p
- hsa-miR-133b
- hsa-miR-218-5p
- hsa-miR-199a-5p
- hsa-miR-184
- hsa-miR-34a-3p
- hsa-miR-4799-5p
- hsa-miR-29b-3p
- hsa-miR-34a-5p
- hsa-miR-126-3p
- hsa-miR-181a-5p
- hsa-miR-125a-5p
- hsa-miR-22-3p
- hsa-miR-145-5p
- hsa-miR-200b-3p
- hsa-miR-143-3p
- hsa-miR-429
- hsa-miR-206
- hsa-miR-29c-3p

microRNA set: female gonad development
